Organism: Bacillus subtilis 168
Source: iModulonDB, dataset modulome
Method: independent component analysis of an RNA expression compendium
Expression variance explained: 0.19%

Member genes:
- lytE (BSU_09420): cell wall hydrolase (major autolysin),endopeptidase-type autolysin
- sigI (BSU_13450): [SW|RNA polymerase ][SW|sigma factor ]SigI [Transcription]
- rsgI (BSU_13460): anti-[SW|sigma factor] [Function unknown]
- sspD (BSU_13470): small acid-soluble spore protein (minor alpha/beta-type SASP) [Function unknown]
- ykpC (BSU_14460): unknown
- mreBH (BSU_14470): [SW|cell shape]-determining protein [Cell cycle control and cell division]
- yocN (BSU_19280): unknown [Function unknown]

iModulon: SigI iModulon
Regulator: SigI
Category: Stress Response
Overlap with the known regulon: precision 71%, recall 29%
